# regulation of granulocyte differentiation

Organism: Homo sapiens
Source: Harmonizome dataset GO Biological Process Annotations 2023
Set type: biological process
Association: gene-biological process associations from curated gene annotations
Measurement: association by literature curation

Any process that modulates the frequency, rate or extent of granulocyte differentiation. (Gene Ontology, GO_0030852)

Genes (10):
- TESC (tescalcin)
- ADIPOQ (adiponectin, C1Q and collagen domain containing)
- CEACAM1 (CEA cell adhesion molecule 1)
- HAX1 (HCLS1 associated protein X-1)
- EVI2B (ecotropic viral integration site 2B)
- RARA (retinoic acid receptor alpha)
- C1QC (complement C1q C chain)
- RUNX1 (RUNX family transcription factor 1)
- LEF1 (lymphoid enhancer binding factor 1)
- HCLS1 (hematopoietic cell-specific Lyn substrate 1)

Link: http://amigo.geneontology.org/amigo/term/GO_0030852
